# latent autoimmune diabetes in adults

Organism: Xenopus laevis
Source: Alliance of Genome Resources disease annotations
Evidence codes: IEA electronic annotation

A type 1 diabetes mellitus that is characterized by a less intensive autoimmune process, highly variable β-cell destruction, different degrees of insulin resistance and heterogeneous titre and pattern of islet autoantibody, sharing features with both type 1 and type 2 diabetes mellitus.

Associated genes (2):
- ctla4.L (cytotoxic T-lymphocyte associated protein 4 L homeolog): implicated via orthology, IEA based on CTLA4 (Hsa)
- ctla4.S (cytotoxic T-lymphocyte associated protein 4 S homeolog): implicated via orthology, IEA based on CTLA4 (Hsa)

Identifier: DOID:0080846
Synonyms: diabetes mellitus type 1.5; LADA; LADA, latent autoimmune diabetes in adults; latent autoimmune diabetes of adults; type 1.5 diabetes
Parent terms: is a type 1 diabetes mellitus
